Organism: Homo sapiens
Source: Alliance of Genome Resources disease annotations
Evidence codes: IAGP association of genotype and phenotype

Associated genes (1):
- NOTCH3 (notch receptor 3): implicated, IAGP

Disease: lateral meningocele syndrome
A syndrome characterized by facial anomalies, hyperextensibility, hypotonia, and meningocele-related neurologic dysfunction that has material basis in heterozygous mutation in the NOTCH3 gene on chromosome 19p13.12.
Identifier: DOID:0111343
Synonyms: Lehman syndrome; LMNS; LMS
Parent terms: is a autosomal dominant disease; is a meningocele; is a syndrome; is a Multiple Abnormalities
